Organism: Mus musculus
Source: TFLink, small- and large-scale evidence (part 3 of 4)

Targets, continued:
Drd1, Herc4, Cox6b1, Acbd6, Gabrq, Tbc1d32, Zbed4, Smarcal1, Rnf7, Plxnb2, Tmem70, Zfp790, Tnfaip2, Wasf1, Lamp1, Sorcs3, Galnt17, Leprot, Cct5, Cog1, Dnph1, Gba2, Sp2, Slc7a3, Dnhd1,
Fkbp2, Rpl24, Nip7, Tcof1, Sympk, Cybc1, Ptbp2, Selenoi, Shisa2, Fchsd1, Mtarc1, Exoc1, Zfp846, Kif7, Cldn12, Csnk1g1, Ndufb4, Sil1, Kctd2, Rab13, Ebf1, Ndufa7, Ap2b1, Il6st, Eif1,
Arl15, Afg3l2, Idh2, Sobp, Hnrnpa0, Slc35f6, Isoc2b, Zmiz2, Klf10, Cmc4, Lrrc36, Kif5c, Bdh1, Thg1l, Bbc3, Lmf1, Snf8, Rgmb, Spata2l, Nbeal2, Ajap1, Tspan5, Tmppe, Rhoc, Taok3,
Elavl2, L3hypdh, Prmt7, Nfx1, Gm10382, Naa40, Ppm1l, Mdm2, Hnrnph3, Necab3, Ndufaf1, Gcsh, Gmds, Cnnm3, Mitd1, Chd8, Jarid2, Foxl1, Oip5, Sesn2, Dhtkd1, Cd274, Fstl3, Adat1, Ckb,
Plag1, Rnf39, Coro1b, Zfp804a, Foxo6, Niban3, Arhgef9, Slitrk4, Sntg2, Esco2, D630036H23Rik, Meaf6, Rab39a, Urb1, Dcph1, Grm6, Bcl2l13, Syt7, Prnd, Wdr62, Traf7, Lrrc20, Ppp1ca, Gnpnat1, Bud31,
Kazald1, Rasa4, Vcl, Sgo2, Fam221b, Tbc1d15, Dcaf17, Shank2, Zfp995, Hacl1, Fzd7, Ttc38, Fads6, Slc25a39, Mrpl1, Gdf10, Ier3ip1, Rnf220, Bnip3l, Ppp4r2, Wdr89, Kif14, Abhd5, Stx2, Igsf3,
Tmem245, Sncaip, Vopp1, Psme2, Gmppb, C2cd5, Faap100, Rab11fip5, Acad10, Shld1, Dab2, Sf3b2, Trnau1ap, Grin1, Lrrn4cl, Egfem1, Akt2, Syn3, Per1, Sspn, Mettl21a, Pfdn5, Tgfb1, Cebpa, Prr11,
Kalrn, F3, Ptger4, Cabin1, Taf5l, Ctsf, Kcnh6, Cracr2b, Prdm11, Kdm5b, Cep295, Pstpip1, Nkiras2, Eci1, Tent2, Psmd14, Tubg1, Hapln3, Akr1a1, Elf2, Gm37988, Cacna1a, Zbtb1, Sptlc2, Slbp,
Brap, Gnpda2, Lrrc75a, Htatsf1, Crmp1, Tnfaip3, St6galnac4, Naa16, Gm21981, Sec61g, Rai14, Zfp521, Gosr2, Trit1, Qrich1, Kidins220, Slc30a3, Ptdss2, Atp23, Llgl2, Itpka, Trp53bp2, Tmem269, Hnrnpf, Rhot1,
Gm28539, Shisa3, Atp6v1b2, Baiap2l2, Atp6v1c2, Mcts1, Ist1, Lsm12, Nme2, Abhd2, Tars2, Iars1, Zfp148, Rpia, P2rx6, Ndufs8, Tfg, Ccdc171, Fosl2, Jakmip3, Pak1ip1, Ugp2, 4930444P10Rik, Rpl27a, Rock1,
Spr, Mcc, Zfp975, Zscan20, Cnot2, Nampt, Ndufa12, Echdc3, Immt, Cfap69, Stx18, Thap3, Unc119, Grk2, Ctsc, Gprc5c, Dll1, Exoc4, Slc5a8, Slc15a4, Aqr, Ppp2r5a, Anapc5, Pla2g15, Naprt,
Styx, Slc36a1, Phb1, Cchcr1, Arf6, Gabarap, Ell, Slc35d3, Cdh2, Utf1, Gorab, Zfp599, Nfe2l1, Zfp90, Cep83, Wwc1, Scai, Atp6ap2, Stx1b, Tprn, Cfap45, Gtf2a1, Foxo3, Casp2, Wrap73,
Cct8, Carnmt1, Rmp64, Cx3cl1, Cpxm1, Pank3, Anapc2, Wnt6, Adgrl1, Phf20, Celsr1, Rab6a, Rhobtb3, Gm14401, Mfap1a, Cys1, Dcp2, Insyn2a, Ddx43, Mtif3, Trim37, Tmco4, Aptx, Tnk1, Fkbp5,
Aip, Mmab, Herc3, Ssx2ip, Vax1, Rln1, Taldo1, Nop16, Tbpl1, Mtfmt, Hapln4, Lmbrd1, Lsm2, Snrnp48, Ctdspl, Jagn1, Aff4, Acadsb, En2, Hnrnph1, Stard13, Pcbp1, Rfx3, Zfp553, Fhip2b,
Rcc2, Hmcn2, Pmm2, Derl2, Madd, Lin52, Plpbp, Ccdc191, Fmnl2, Creb3, Bst2, Tmem259, Ociad2, Ccdc92, Praf2, Ccng2, Pfn1, Cept1, Polm, 6430548M08Rik, Fgfr3, Fyttd1, Nudt8, Ptp4a2, D430041D05Rik,
Tcn2, 2010109A12Rik, Appbp2, Cacng3, Taf6l, Npy, Thnsl1, Ucn, Pcsk4, Cox14, Asb7, Snrpb2, Atp7b, Hoxd9, Rpl19, Mre11a, Rpain, Tmcc2, Abcc3, Rabepk, Kcnab3, Fam234a, Ndufs5, Rnf2, Srcap,
Zfp266, Coq8b, Acaa2, Abcc6, Lgr5, Ulk4, Ppp2r3a, Ttc33, Mettl8, Ezh1, Blcap, Krt19, Irf2bp2, Ramp2, Cep95, Lman2, Top3b, Lrsam1, Pcna, Pgls, Hook3, Tex54, Hycc1, Aldh3a2, Vps4a,
Cadps2, Tank, Atp5pb, Fgf10, Ice2, H2bc3, Taf1, Armh4, Bcorl1, Itch, Tpbgl, Tefm, Gpx1, Thap7, Pex19, Satb1, Rrp36, Eif5a, Aste1, AA986860, Gdpgp1, Yipf1, Nceh1, Skor1, Hs6st3,
Tcp1, Gfm2, Sgpl1, Serbp1, H2bc21, Polr2d, Fhip1b, Zfp687, H3-3a, Adamtsl5, Pdap1, Brcc3, Ythdc1, Fev, Celsr3, Bace1, H2bc12, Adm, Rpl36, Slc5a3, Stk32c, Armc7, Bend5, Ptcd2, Prps2,
Klhdc10, Gpi1, Sertad1, Krt87, Adipor2, Tmem91, Ccne1, Ano7, Mia3, Lgr6, Spopl, Ifitm2, Pus7, Mapk8ip2, Fkbp8, Acot13, Stox1, Dtwd2, Clk2, Grk5, Mob2, Nsmf, Phf13, Agpat2, Tfpi,
Pcdh17, Vps9d1, Cct7, Eml4, Arl13b, Atp8a2, Kcnj11, Arhgef10, Mpo, Rpl23, Opcml, Fubp3, Atp1b1, Cgrrf1, Ppfia2, Il15ra, Tmtc4, Ubxn1, Calcoco1, Tor1aip1, Arhgap11a, Vps33b, Trnp1, Atg16l2, Map3k5,
Armh3, Slc35f2, Dst, Rpgrip1l, Swt1, Pex7, Rpp25, Hnrnpd, Nrbf2, Trp53, Slc38a6, Fuz, Ift140, Osbpl6, Tmem87a, Aatf, Kras, Hoxb6, Lrrc40, Nt5c1a, Prss16, Pik3c3, Zfp334, Klhl18, Gapdh,
Lactb2, Zdhhc8, Pigz, Ruvbl2, Neu2, Jade3, Cdc42bpg, H2bc9, Nfya, Atp6v0e, Dppa5a, Tmem131, Snai3, Kcnt2, Kcnk15, Fam171a1, Zbtb48, Fam114a2, Hsp90aa1, Tbata, Ca11, Rps15a, Dars2, Adamts18, Slc52a2,
Midn, Evi5, Zfp707, Prmt3, Krabd3, Zfp786, Rfx1, Rnf135, Zfp326, Gm13889, Kntc1, Amph, Gstz1, Mxd3, Gcdh, Lhx6, Lpar5, Afg1l, Rcbtb1, Pdpk1, Ubqln1, Sc5d, Prkcb, Sdhc, Gpsm1,
Qars1, Rab3ip, H2ac10, Prpf3, Yy2, Tubb2a, Dcp1a, Ccdc125, Nabp2, Dok2, Ttll1, Ruvbl1, 4930503L19Rik, Ubn1, Socs7, Trim62, Kcnk9, Ogfod1, Gss, Ttc27, Dhrs4, Jakmip1, Rbak, Plxnb1, Smarcad1,
Scaf1, Eng, Supt3, Smc1b, Tmem177, Cenpm, Prkaca, Clpx, Thap1, Dipk1c, Synj2bp, Fbxo36, Mcrs1, Ctnnbl1, Mast3, Ptk7, Pomk, Cdk5rap2, Fkbp7, Ssbp2, Ubl7, Patj, Tmem260, Cep19, Eml5,
Efna5, Procr, Twf2, Tbc1d2b, Foxj1, Tirap, Tra2a, Galm, Kif5b, Adcy9, Ndufs3, Pcgf2, Adamts5, Lhx2, Rp2, Nfrkb, Ppil4, Lctl, Gsdmd, Rnf216, Cd44, Synpo2, Fen1, Foxred2, Traf4,
Hist1h2ap, Dapk3, Bmpr1b, Asxl1, Pfas, Nop2, Rbfox3, Eme1, Shank3, Qsox2, Crlf1, Tmem167b, Bysl, Stard3, Kcnip4, St6galnac6, Dtymk, Nrxn3, Gns, Fgf20, Cfap410, Sfxn3, Arhgef15, Ccar1, Brf2,
Irf3, Castor2, Dido1, Phlpp2, Git2, Plcg1, Lysmd1, Enpp5, Pls3, P3h1, Tsr1, Hoxb7, Abl1, Pja1, Poll, Gm28051, Zfp788, Morn2, Tyw3, Exosc3, Atp2b2, Adgrv1, Egflam, Mif, Tmem256,
Adrm1, Usp18, Inpp4a, Tnrc18, Kbtbd2, Rnf130, Zfp51, Gm14443, Pofut2, Kiaa0100, Cacul1, H2ac11, Sgms1, Eefsec, Zfhx2, Zfp936, Mydgf, Ccdc117, Hbp1, Cmas, Tktl1, Carhsp1, Fbxl7, Hax1, Lingo2,
Clint1, Tap1, Tmem151a, Cap2, Secisbp2l, Dennd4b, Foxp1, Psme1, Usp38, Aldoc, Slc5a5, Taf12, Gpr85, Pepd, Apoh, Myef2, Commd8, Zfp472, Pin4, Dpp4, Dlx1, Atmin, Creb3l3, Dmrta1, Hip1,
Eif4h, Prkcz, Tsc22d4, Dzip3, Taf9b, Acads, Tmem198, Kti12, Tnip1, Kmt5b, Kcna6, Psmb3, Tusc3, Lrp1b, Igsf10, Rpl28, Ankrd26, Nol8, Cd1d1, 1700056E22Rik, Uap1l1, Otub2, Gnb2, Rpusd2, Asl,
Ttc7b, Dennd1a, Rhd, Oxnad1, Igf2bp1, Nek2, Ubtd2, Abhd3, Arhgef2, Ercc2, Erbb2, Cwh43, Pcsk7, Cnot12, Sh3bp5, Bnip3, Zfp174, Nol6, Rad51ap2, Ppm1j, Nbn, Cnn3, Slc43a3, Frmd5, Zswim3,
Rasef, Katnal1, Phlda2, Ferry3, Cab39, Pim3, Scarb1, Mios, Itm2c, Lrrc27, Ifngr2, Vim, Ppp1r9a, Vbp1, Slc4a5, Aak1, Suco, Gpr160, Gng5, Cd2bp2, Cyp27a1, Camta1, 6330409D20Rik, Paf1, Hsp90ab1,
Slc26a5, Mamld1, Actr6, Arpp21, Tmem101, Boc, Hp1bp3, H2ac13, Dnajb11, Eif2b2, Cryz, Hint3, Cutc, Pctp, Mccc1, Pdzd2, Epha8, Mfap3, Clba1, Oma1, Lrrc56, Pnisr, Tmed6, Klhl40, Slc12a6,
Gstm1, Hhex, Snx11, Plekhf2, Wfdc2, Mrgbp, Rasa2, Fxyd7, Carmil2, Rabl6, Diaph2, Cdk5r1, Smim30, Dbndd2, Plppr3, Ankrd50, Ttc3, H2-DMb2, Tle4, Septin4, Ogdhl, Dctpp1, Rgs16, Invs, Srd5a3,
Notch4, Kif3b, Psph, Kcnd2, Galr3, Cers5, Mpv17l2, Glg1, Sphkap, Gm42957, Sclt1, Khdrbs2, Abcd4, Kif15, Vkorc1l1, Ufd1, Jup, Ogt, Ccdc157, Tnfaip1, Strbp, Wdr48, Rnf170, Tm7sf3, Capza1,
Fuom, Tbc1d10c, Glce, Exosc5, Dusp28, Fcf1, Zfp593, Gpd1l, Dsn1, Nup43, Wdr25, Ankrd53, Prima1, Pias2, Eogt, Zfp942, Sar1a, Ranbp1, Rala, Psat1, Ghitm, Spry2, Zcchc9, Tamalin, Tln1,
Trmt10b, Mapk7, Ly6g6c, Hpcal4, Cyp20a1, Chkb, Cd34, Mov10l1, Exoc6b, Pip5k1a, Pign, Tmem135, Tsen15, Qtman, Pcp4, Zbtb7a, Nbas, Kank2, Tlcd4, Nhej1, Eid2, Pdxdc1, Mga, Ttc41, Nectin1,
Ube2q1, Cpsf2, Ube2g1, Klhl28, Fbxl2, Lrch3, Slc35b2, Zfp791, Ddx4, Micos13, Serf1, Timm13, Pdhx, Tmem201, Ca3, Dnaaf1, Mapkapk2, Cib1, Lrrc59, Gna15, Gm28036, Ctsd, Pop5, Pdcl2, Gcgr,
Uqcrc1, Fgfr1, Hyls1, Col19a1, Hace1, Edem3, Susd1, Commd10, Rc3h1, Cep350, Cirsr, Aim2, Ahctf1, Polr2i, Rhov, Pals2, Zfp518b, Lca5l, Dbp, Dhx33, Mrs2, Snap47, Sptssa, Gm3336, Ccdc162,
Ahdc1, Prrg4, Gm8108, Gadd45g, Ctbp2, Kif16b, Apex1, Svop, Ube2i, Atp6v1h, T, Paox, Actr1a, Uqcr11, Dsc3, Mea1, Nalf1, Rad9a, Siral2, Adamtsl3, Ticrr, Gm20441, P2ry1, Usp47, Ap1m1,
Sdcbp2, Psmg2, Sgf29, Tomm20l, Plk5, Zfp82, Tarbp1, Cdca3, Samd4, Nrap, Zfp874a, Glyr1, Kif26a, Entpd7, Erg28, Uqcr10, Tex264, Cnot10, Mc1r, Kyat3, Mphosph10, Rnf208, Jazf1, Cby1, Mphosph8,
Macroh2a2, Fam107b, Poli, Fam91a1, Mme, D130043K22Rik, Rab8a, Tmem203, Zfp575, Slc24a5, Sned1, Nid1, Rab11fip2, Itga6, Zeb1, Rpp38, Stx7, Kin, Ndufb3, Slc38a12, Magi2, Zfp712, Parl, Mbtd1, Wwox,
Mrpl28, Ints14, Bhlhe40, Polr2e, Rnd3, Sgtb, Arv1, Pik3r1, Senp1, Tppp3, Ecpas, Nr2c2ap, Guk1, Msrb2, Ankra2, Twist1, Skic8, Paxip1, Rnf24, Hspa9, Gemin5, Man2a1, Znhit6, Fibp, B3gnt9,
Creg1, Tyw1, Mrps35, Sgk3, Vpreb1a, Ppp1r16a, Bccip, Dnajc28, Sema4d, Golga4, Srpra, Vcan, Wdr18, Mad2l1, Efna2, Mrpl44, Cit, Timm21, Tmem221, Nectin2, Mageh1, Wdr55, Tvp23b, Rcn1, Phox2a,
Gfm1, Bnip1, Gipc1, Rpl13, Adora1, Pcdh9, Gm5464, Phkg2, Neurod1, Prxl2b, Ibtk, Slc39a13, Cab39l, Nkx3-1, Tfrc, Nt5c, Plekhd1, Wdr11, Gaa, Mecom, Mxd4, Yeats4, Angpt2, Foxe1, Prn,
Naa30, Cnep1r1, Fndc3a, Tmie, Crb3, Atxn7l3b, Egr2, Gchfr, Abhd17a, Med13l, Zfp467, Zc3hc1, Zfp518a, Kcnh3, Cavin1, Gnal, Sdhb, Glt8d1, Gpr3, Sucla2, Prpf4, Hormad2, Sstr2, Maskbp3, Tmem158,
Spcs2, Camk2b, Ctbs, Hspb1, Cnksr3, Ndufb6, Larp1b, Pigg, Gm9958, Mog, Smyd4, Ccn2, Rufy1, Rad51c, Ctps1, Sat1, Luzp1, Metap1, Gng10, Scnm1, Dnajc15, Gusb, Pex6, Dlx5, Pfn2,
Pikfyve, Otulinl, Card19, Mrps34, Slain2, Wipf1, Svbp, Prlhr, Sugct, Aicda, Mavs, Map4k4, Ip6k1, Zfp219, Slc35e2, Tlcd1, Cfap300, Nadk2, Tmem184c, Usp46, Acot7, Zfp3, Clec16a, Apc2, Clock,
Rab34, Zfp989, Spns1, Fig4, Mtmr6, Ccdc25, Adra1b, Rps20, Nars2, Dact3, Krtcap3, Fbln7, Zic3, Naga, Liph, Exo1, Dbf4, Gucd1, Tmem51, Carinh, Tsen54, Rad17, Rad51d, Ca2, Lipt1,
Rab7, Pxdc1, Ssr3, Cep85, Pitx3, Camk2g, Mcm3ap, Fnbp4, Hexb, Psmd5, Gfra1, Rapgefl1, Pde9a, Inafm1, Ano5, Ppme1, Rnaset2a, Zfp512b, Spryd4, Ifitm3, Vangl2, Serpinb5, Tox4, Ndufaf4, Srrm1,
Kcnh5, Ash2l, Rpl5, Hook1, Mapt, Mto1, Hmbox1, Srp68, Gm29394, Hras, Abtb3, Ubc, Insm2, Rlf, Hspa14, Wnt10a, Sh3bgrl2, Alg13, Xrcc4, Trpc4, Morc1, Pde6d, Cemip2, Dnajc27, Slc75a1,
Unc13b, Dpp8, Grk4, Slc16a13, Slc35a4, Fntb, Nelfe, Ncoa2, Optn, Dab2ip, Immp1l, Kcnk5, Slc71a2, Sptan1, Slc16a10, Hoxc12, Tada2b, Syde1, Pde7a, Ndufv2, Cmtm8, Ptprn2, Zfp36l1, Aen, Psma1,
Kcnq4, Hcn3, Pacc1, Cln5, Cyp4f13, Alx1, Plagl2, Dand5, Plcb2, Aagab, Ezr, Tle1, Bcl9, 9130213A22Rik, C8g, Txnip, Hsf4, Pts, Fam178b, Vps36, Hps4, Mdga2, Ogfod2, Gpn3, Mob1b,
Tubd1, Cd68, Snx13, Tra2b, Dis3l2, Kcne1, Sez6l2, Bpnt1, Slc25a24, Mylk, Eps15, Rbpjl, 1700001O22Rik, Mmp11, Fam111a, Arhgef26, Cep192, Rfesd, Hspa1a, Gm2381, Vstm2a, Ddit4l, Cers4, Prss50, Mix23,
Syt2, Xrcc6, Col4a2, Ca7, Fbxl12, Gm9955, Tmem132e, Fut9, Zfp850, Sgms2, Foxf2, Saxo2, Capns1, Fezf2, Plk1, Nudt3, Tsn, Mfsd2b, Vsir, Zkscan8, Ddx42, Bzw2, Tmem200c, Reep3, Nfkbil1,
Osbpl2, Scoc, Ccdc59, Gm21992, Osbpl1a, Zfp335, Tpx2, Plcb3, Rpf1, Npy1r, Uqcrfs1, Wdr7, Chrna4, Fastkd5, Nelfb, D1Pas1, Baz1b, Fchsd2, Syde2, Cnpy1, Acsl4, Pak6, Hacd4, Rpusd4, Vapa,
Prkacb, Arhgap29, Pxmp2, Isoc1, Cacna1i, Cftr, Mrps26, Srm, Aurkb, Abitram, Cadm2, Psen1, Il18r1, Slc27a4, Rtn4rl1, Coa3, Tmem97, Crocc, Spag1, Pkn3, Cd22, Bmp1, Crtac1, Stpg1, Csnk2a1,
Ctsl, Diaph1, Memo1, Igf2bp2, Xpc, Phf3, Bcl2l14, Cr2, Bag2, Cd46, Akap10, Nucleolin, Taf15, Ranbp6, Tmem216, Scrn3, Duoxa2, Zbtb8b, Hrob, Thap2, Nsun2, Zfyve27, Psmc5, Minar1, Tnnt1,
Mgll, Abcf2, Cibar1, Prr23a2, Robo3, Zc3h13, Gad1, Ppm1m, Pspc1, Trmt13, Serinc5, Rhog, Cap1, Tsr2, D930048N14Rik, Tpcn1, Tmbim4, Grp, Dennd5a, Ndufs6, Zbtb17, Tspan15, Dph3, Tatdn3, Stat5a,
1810062G17Rik, Ccdc150, Rrad, Emp1, Id2, Pdcd6ip, Fam219b, Oser1, Abl2, Tubb2b, Gxylt2, Spef2, Rhpn1, Nelfcd, Apcdd1, Hspb6, Ran, Dvl3, Ppp1r8, Zbtb39, Klrg2, Fbxl19, Afap1, Arhgef19, Abca7,
H2bc22, Cstb, Slc8b1, Vmp1, Rpl9, M6pr, Btg2, Elac1, Peg10, Gstp1, Etfdh, Drc4, Hdhd2, Cdh1, Zhx1, Rplp0, Ccdc71l, Ppp1r1b, Trim9, Dynlt1, Selenof, Rcc1, Prmt5, Stk40, Cnot11,
Zfp423, Tyw5, Myl6b, Npat, Mettl17, Hmox2, Cfap46, Cttnbp2, Psenen, Pkmyt1, Pm20d1, Asic4, Hoxa3, Cbx7, Ldlrap1, Hic1, Ovol1, Flt1, Dnajc12, Donson, Rhobtb2, Dusp8, Ctnnd1, Sh3bgrl3, Uckl1,
Lypla1, Fam3c, Mcm3, Zfp563, Rfc1, Ribc1, Htr6, Ldaf1, Zfp746, Eme2, Padi3, Cdc20b, Sos1, Zfp568, Tsc22d1, Tbr1, Tmtc2, Col11a2, Nme4, Nit1, Fam162a, Gata3os, Vps45, Fbxl5, Gpat2,
Ppm1h, Ccdc146, Rpl23a, Ablim1, Dpyd, Auh, Atl2, Mcm7, Il4, Dnal4, Pimreg, Wdfy1, Ube2d1, Cgas, H2-Q1, Rhof, Kdm4a, F2r, Gde1, Cacng5, Cerkl, Mt1, Tef, Il3ra, Krcc1,
Tbx3, Cmtr2, Atrip, Recql, Fbxo2, Vezf1, Epha4, Rps18, Cyp1b1, Brd7, Zkscan5, Dnaaf11, Nr6a1, Col5a3, Zfp408, Med16, Bcap31, Uxt, Ep300, Drg2, Kcnk1, Cpsf7, Zfp865, Zdhhc7, Abhd14a,
H2ac4, Chrd, Cyfip1, Ppp1r7, Srl, Rilpl2, Gjd2, Ly6h, Srbd1, Daam1, Stard3nl, Ift20, Hgs, Pacs1, Btc, Gpbp1l1, Rtn4r, Zfp866, Tmem143, Ccne2, Ppp3ca, Mrps28, Zfp287, Igsf8, Crtc1,
Dnaaf10, Ap3s2, Camsap1, Xrcc3, Sfmbt1, Iqce, Asb8, Bola3, Mcm4, Tmem243, 4930523C07Rik, Gpat4, Id3, Gatb, Myh10, Zfp239, Fbxo41, Itgb8, Cnih4, Nras, Ntng2, Ids, Usp4, Ubxn10, Cep250,
Wdr91, Sema5b, Vegfa, D330020A13Rik, Mbd2, Ybx3, Parvb, Prkar1b, Ints4, Cip2a, Prkdc, Rbpj, Med28, Nmb, Socs3, Nrn1l, Man1b1, Otos, Znrf3, Nrip3, H60b, Cyb5b, Ino80d, E2f7, Fbxo34,
Tmem121, Ppip5k2, Llph, Fam32a, Ncbp1, Snx29, Crygn, Itga8, Sec24b, Brca2, Ivns1abp, Arid5a, Slc38a1, Kctd5, Btbd19, Bcan, Ncf4, Aldh16a1, Dynlrb1, Brd8, Dhrs7, Edc3, Capn12, Acer2, Gpr4,
Hcrtr2, Sav1, Tent5a, Maco1, St6gal2, Pmp22, Plin3, Ggt7, H2-Q7, Ankrd27, Rpl10, Samd8, Reps2, Nek5, Ap1s3, Ranbp3, Esyt2, Crbn, Snrnp35, Zfand2b, Acaca, Stxbp5l, Mapk8, Unc79, Tchp,
Ak9, Epdr1, Fech, Etfb, Tmem270, Nlk, Unc5c, Sde2, Trim34a, Rxra, Abhd6, Rtn1, Exosc1, Pdf, Tmem234, Hes2, Vps13b, St3gal6, Acin1, Mdp1, Cfap91, Limd1, Ppm1b, Mst1r, Gba1,
Ola1, 2410002F23Rik, Golt1b, Rgs22, Ston2, Rasgef1b, Eif4a3, Glis3, Slc1a2, Misp, Mall, Atg101, Sh3d19, Dhx38, Irak3, Bri3bp, Mthfsd, Herpud1, Timm9, Fam169a, 2010315B03Rik, Fa2h, Polg, H1f5, Micu1,
Crhr1, Adgrl3, Psors1c2, Taf4, Atg4d, Ndel1, Nup155, Rrp15, Sprn, Setd6, Mrpl32, Dpf2, Zfp950, Tmem52, Aifm1, Psmb7, Map3k11, Atp13a1, Zfp157, Hddc2, Ranbp17, Alg2, Atad1, Hsf2, Ptpn3,
Cox10, Snrnp200, Sult6b1, Noc3l, Eea1, Rbbp9, Ddost, Max, Tbc1d20, Foxn3, Cdc27, Setd1b, Pias3, Def8, Senp2, Bet1, Hps1, Sec62, Rab4a, Zfp319, Mpc2, Slc13a5, Pin1, Jak1, Pds5b,
Myo19, Slc12a5, Ttyh1, Spock2, Dnaaf19, Arl5b, Mob3b, Marchf3, Wdr4, Nsg1, Ptprk, Atrn, Arhgap36, Smim1, Elof1, Hsd17b11, Clk4, Utp4, Rhbdd1, Tmtc1, Ildr2, Matn4, Serinc4, H2bc7, Tspan17,
Mief1, Rassf7, Plekhg4, Eid2b, Tmem217, Ubtd1, Lonp1, Rfx8, Kpna2, Rnf185, Lactb, Prdm9, Med9, Mau2, Ppil6, Scyl2, Itga9, Scg5, Rnf215, Zcchc8, Ect2, Rab43, Eya3, Rnf128, Cxcr4,
Tmem107, Txn2, Wdr54, Tsr3, Specc1, Pbld1, Mtmr10, Sirpa, Cables1, Tec, Mapre2, Med4, Kdm6b, Pms2, Hnrnpl, Gga2, Trim2, Zfp747, Cacng6, Rreb1, Rmdn3, Zfp787, Rap2c, Slc25a19, Mfn2,
Zfr, Slc39a1, Kcng2, Scaf4, Fbxl18, Slc60a2b, R3hdm4, Hivep3, Uchl5, Fabp5, Trip6, Trmt6, Slc35e1, Slc6a1, Mrpl3, Plrg1, Tnfrsf12a, Ralgapa1, Rfxap, Nhsl1, Tbc1d9, Zfp229, Pon2, Cd200, Gart,
Ambra1, Mosmo, Lrch4, Adap2, Prpf38a, Znrd2, Ccdc136, Synm, Nectin3, Opa3, Serinc1, Rbbp7, Ppih, Ddi2, Rpp25l, Timm23, Sft2d2, Siva1, Osbpl3, Pou4f2, Bcas2, Arel1, Cldn4, Csk, Atf5,
Ncapg, Rbl2, Lemd3, Ubash3a, Spink10, Fam169b, Virma, Zfp579, Adgrb3, Dcun1d4, Stard5, Ift38, Inpp5a, Azin2, Slc30a10, Pth1r, Zcchc17, Ppie, Abhd18, Phc3, Mrpl12, Asnsd1, Rbmxl1, Nap1l2, Fhl3,
Rasl2-9, Pkp3, Zbtb25, Ube4a, Rnf167, Pofut4, Tomm40l, Lamtor2, Pxk, Zpbp2, Dctn3, Pax2, Cep55, Hdgf, Hsd17b14, Ktn1, Shisal2b, Commd2, Elmod2, Cracdl, Zfp12, Hcar1, Inpp4b, Ropn1l, Zfp759,
Bclaf1, Ppp6r3, Dcaf4, Ankrd37, Rnf26, Dlx6, Ehbp1, Megf11, Cd164l2, Glb1l2, Abhd14b, Arl8a, Galnt15, Lcmt1, Zer1, Sqstm1, Adamts1, Tmem163, Limch1, Lrwd1, Bcs1l, Gm11110, Raet1e, Gm10645, Ing2,
Islr2, Jtb, Slc7a6, H2-Q10, Rhoq, Dop1b, Jun, Gna11, Tmprss13, Utp11, Sart1, Zfp280c, Grin3a, Dnm3, 1810010H24Rik, Nalcn, Rin1, Tm9sf2, Spock1, Dlec1, Grm8, Arhgap21, Gm973, Pwwp2b, Dctn1,
Npepps, Fbh1, Smim33, Armcx5, Osgin2, Pmvk, Taok1, Mpc1, Lonp2, Amigo3, Aph1b, Ccdc88a, Zfp189, Specc1l, Snap23, Emc10, Ido1, Pik3ca, Igfbp3, Zbtb4, Mettl28, Atxn1, Rbmx, Samd5, Ssr4,
Srrd, Id4, Lbx1, Ap3m1, Fzd4, Pcnt, Mrps27, Rnf187, Bpnt2, Pole4, 5730596B20Rik, Tex9, Slc25a13, Htr2a, Hnrnph2, Ofd1, Asap3, Nfatc2ip, Aplf, Zfp105, Polr1has, Dym, Zfp629, Pld2, Grm2,
Ap4b1, Cct2, 4930519G04Rik, Naa11, Ppp3r1, Srrm4, Mlxip, Tfb1m, Fam167a, Pheta1, Sfswap, Cdc14a, Uba52, Hjurp, Cdo1, E130114P18Rik, Wap, Misp3, Fstl4, Marveld3, Pcdh18, Ccdc85a, Eif3f, Tpm4, Rnf152,
Ap3b1, H2-T13, Kcnj3, Hoxc13, Zfp513, Slc16a2, Itfg1, Pnpla8, Uqcc6, Spint1, Peak1, Trim13, Sult5a1, Syne3, Lypd1, Decr1, Ikzf2, Fnip2, Insl3, Nova2, Fut8, Frzb, Cwc22, Herc1, Prkar1a,
Grb10, Slc35a1, Fgf12, Ado, Nudcd3, Phf21b, Tmod2, Ecrg4, Fgd1, Lipt2, Zbtb35, Bdnf, 2610318N02Rik, Tbl1x, Hyi, Stoml2, Bub3, Alox12, Ube3a, Gsk3b, Fgfr1op2, Higd1a, Ik, Elfn1, Irf2bp1,
Zfp185, Sh3yl1, Zbtb21, Lyar, Spc25, Zng1, Ccdc186, Dolpp1, Tm9sf1, Brd2, Spata22, Prkd1, Wipf2, Adss1, Ogdh, Gtf2h2, Wnt9a, Creb3l4, Usp19, Psmc6, Qdpr, Wdr24, Exoc3l2, Foxd2, Man2b2,
Ipo7, Gm20390, Ankrd13d, Trappc1, Actr8, Terf2, Foxa2, Rsph3b, Brms1l, Cdc42se2, Raly, Klhdc3, Pop7, Fnbp1, Dhrs1, H2bc18, Tcaim, Dipk1a, Bach1, Atg2b, Saraf, Poc1b, Sptlc1, Myc, Acvrl1,
Bcar3, Bud13, Sec22c, Brwd1, Odad1, Rpl10a, Rasd1, Sh2d5, Hsf1, Lgr4, Brip1, Snx2, Sppl2b, Lipa, Iqcb1, H2-K1, Eftud2, Nf1, C730034F03Rik, Zfp418, Ppia, Thsd7a, 4933430I17Rik, Ppig, Ssbp4,
Plekhb2, Cdk1, Mnd1, Pcyox1, Trim46, Plaa, Mta1, Dus2, Pmel, Anks1b, Pask, Wars2, Pisd, Phrf1, Zfp623, Dync1h1, Ap4e1, Sox4, Smim19, Atg16l1, Prpf6, Phlda1, Pomt2, Rchy1, Zfand5,
Alg3, Trim71, Mns1, Ppil2, Rnaseh1, Ube3d, Tomm5, Cnnm4, Pnma8b, Pam, Btd, Garnl3, Gar1, Ube2a, Ccdc184, Sf3b4, Senp5, Vps53, Sack1d, Gapvd1, Gjd3, Gm3411, Syne2, Slc9a1, Zfp13,
Csrp2, Zmym1, St8sia6, Pnpt1, Elavl3, Dek, Kctd15, Nrdc, Tubb3, Ppp1r16b, Cox7a1, Cic, Bsg, Lrrd1, Parp12, Npdc1, Exoc3, Cnot4, Sdf4, Cfap298, Lmo7, Tom1l2, Kif18b, Whr1, Ccdc73,
BC035947, Nek8, Pex16, Cdc26, Atic, Klhdc4, Rps14, Kctd12, Fastkd3, Pcmtd1, A4galt, Eloa, Rad54l, Mbd6, Slc9a7, Slc26a11, Arl16, Dis3l, Klf14, Ppib, Arf3, Arl14ep, Trank1, Czib, Dsel,
Nfil3, Cep170b, Cdk15, Strip1, Bmper, Gnai3, Adam23, Adgrb2, Rassf6, Ebf3, Glis1, Immp2l, Glod4, Gnl3, Det1, Gjb5, Ube3c, Vamp5, Srprb, Ppa2, Nnat, Map9, Zfyve1, Rasal1, H1f3,
Zpbp, Erlec1, Nubpl, Smim20, Bcat1, Nkx1-2, Prrt3, Sycp3, Cdkn1c, Cacna1e, Echdc1, Arl6ip1, Ddah2, Zfand1, Icosl, Pcbp4, Zbtb38, Tmem138, Kat6b, Zfp688, Snapc3, BC016579, Dclk1, AA474408, Kansl1,
Usf2, Hes1, Lztr1, Selenos, Ccni, Pbrm1, Gjb4, Obi1, Pds5a, Rac3, Dixdc1, Sh2b3, Acer3, Rnf111, Tmem123, Hddc3, Drosha, Txnl4b, Trpm3, Sstr4, Unc45b, Orai3, Oxsm, Snrnp70, Exd1,
Uhmk1, Gpank1, Amhr2, Slc60a2a, Fis1, Ltk, Tspan31, Jak3, Pax1, Commd1, Cpt2, Ralbp1, Lrrtm1, Lta4h, Rcor2, Mtbp, Ep400, Lsm1, Ddx21, Taco1, Rad50, Ddx17, Ccser2, Spry1, Nme3,
Nagk, Samhd1, Agtpbp1, Pomt1, Hsd11b2, Dhx40, Zfp872, Fzd5, Rnf217, Alkbh2, Nxph3, Zfp110, Wtap, Adam12, Epb41l4b, Slco4a1, Taf1c, Map3k20, Mdk, Cenpc1, Mtrr, Slc16a3, Smarca5, Shc4, Zfp853,
Ercc6, Mcoln3, Gca, Atp5f1c, Itgb5, Slc8a3, Zfp354c, Prune2, Emilin2, Lcp1, Rbbp6, Mrpl47, Lztfl1, Col2a1, Cdpf1, N4bp1, Mturn, Cited1, Zfp109, B3galt4, Ikzf5, Rack1, Ywhag, Celf6, Nr2e1,
Paip2, Sel1l3, Napg, Ggt1, Thumpd1, Slc25a16, Klhl26, Thsd1, Gal3st3, Cabp7, Sh2d4a, Adam22, Kremen1, Apba2, Tmod3, Akap13, Troap, AU018091, Gtf2h3, Tsfm, Mcm8, Gla, Fra10ac1, Nipal3, Polr3gl,
Cntfr, Fam229a, Wdr93, Chn2, Sidt2, Nubp2, Smim11, Naaa, Cep104, Gatd1, Nsun7, Slirp, Arhgef1, Stxbp4, Glra1, Slc35f3, Cenatac, P2rx4, Gas2, Gm3625, Galnt11, Klhdc9, Epha3, Wdtc1, Phtf2,
Rrp1, Smpdl3b, E2f6, Rrp12, Fgf2, Tbc1d17, Ceacam10, Zmat4, Gbx2, Gja5, Nek1, Cblb, Zfp703, Setd3, Stk4, Zfp760, Flad1, Grik4, Rad9b, Hmgn1, Snai1, Cry2, Icam1, Dpp9, Kcng3,
Skic3, Zfp595, Ica1l, H1f10, Acbd4, Sec61a2, Sub1, Aire, Dgcr8, Eif2s2, Spsb3, Mxd1, Magoh, Adra1d, Zfp664, Stk16, Phkb, Spin4, Mpv17, Fezf1, Tubb5, Nxpe3, Primpol, Mrpl45, Zbtb3,
Usp21, Fem1c, Zfp280b, Ifnar1, Phyhd1, Acan, Lrfn4, Ints1, Tsc22d2, Ptchd3, Cntnap5a, Sstr3, Myh7b, Lypla2, Ap1g2, Hipk1, Paqr5, Senp3, Zfp341, Pigyl, Ppcs, Asic1, Bad, Gja1, Polr3f,
Zc3h12c, Actn2, Rps27l, Hexim1, Pygl, Copb2, Ltv1, Ahsa2, Tmem132b, Ndufa1, Prpf40b, Mvd, Gtf3c5, Sox30, Morf4l1, Yif1b, Oxr1, Gm20518, Hpn, Fgf16, Ipo11, Dcun1d2, Tm2d2, Rusc1, Atr,
A930004D18Rik, Tmed2, Arfgef1, Phf12, Pnmt, Nipsnap1, Zfp263, Fryl, Scamp3, Nbdy, Caln1, Sec11c, Tnni1, Ufsp1, Oard1, Rngtt, Cc2d1b, Batf3, Snx30, Zfp959, Telo2, Cdsn, Bnc2, Pcid2, Igsf9b,
Alkbh3, Trappc2b, Ppm1n, Cog4, Dazap1, Rmi2, Nsd2, Rasgrp4, Rnd1, Zcchc14, Surf2, Tma16, Spmip8, Tubgcp3, Irf9, Babam1, Cetn3, Gtf2h1, Znhit2, Rap1gds1, Bloc1s6, Slc30a7, Ak1, Nedd4, Kcnk12,
Fos, Cenpx, Pnpla2, Topors, Ttc16, Spata33, Wbp2, Alg10, Dera, Ldha, Pxn, Nefm, Hpf1, Arhgap30, Epc2, Ppm1g, Cops2, Scfd2, Rbm42, Prob1, Fbxo15, Cpne5, Calca, Gm28043, Lhfpl7,
Zfp747l1, Srsf3, Rasl10b, Cdc5l, Abi1, Rgs17, Lyrm9, Spsb1, Myrip, Rufy2, Dmrt1, Rapgef3, Plekhj1, Foxred1, Slc9a2, Chtf8, Cops7b, Itpr3, Exo5, Gm14322, Ube2d3, Gxylt1, Rhot2, Mims1, Mrpl41,
Cad, Mrps10, 4930524J08Rik, Mapk14, Brinp2, Comp, Tbx4, 2210016L21Rik, 9030612E09Rik, Dync2h1, Camkk2, Slc7a8, Prim2, Ciao1, Timm50, Brms1, Chchd5, Cabyr, Togaram1, Ap4s1, Zcchc4, Tmem170b, Rps6ka5, Tmem200a, Rnf122,
Cenpf, Nol9, Pdgfra, Haus7, Dr1, Adam9, Rtn4ip1, Sh3gl2, Vps37b, Stau1, U2af1l4, Olfml2b, Pknox2, Twsg1, Dnajc4, Abcg2, Helq, Bsx, Tcf24, Cyp46a1, Zfp764l1, Pank1, Cfap126, Sema3f, Sccpdh,
Ttyh2, Btf3, Tet2, B4galt6, Tmsb15b1, Gabarapl2, Tdrp, Zfp281, Zfp532, Rfwd3, Man1c1, Olfml2a, Slc25a35, Mpdu1, Mrps7, Khdc4, Mvk, Celf1, Tm9sf3, Srsf9, Phldb2, Nol10, Fkbp10, Ypel4, Mtmr4,
Styxl1, Itsn1, Eln, Psma7, Gng7, Cyb5d2, Jam2, Crhr2, Blzf1, Fcmr, Prdx6, H2aj, Adrb1, Hsbp1, Smtn, Utp25, Mtfp1, Hebp1, Tpt1, Lin7b, Rnf166, Epc1, Far1, Kirrel2, Qki,
Mterf3, Rnf149, Radx, Cdk11b, Dnajc22, Kdm4d, Nrg1, Aco2, Fam124a, Megf8, Tmco1, Hif3a, Dpcd, Rnf13, Hoxb5, Smim10l1, Gm8113, Rpl7l1, Arfip1, C1ql4, Steap3, Pthlh, Gys1, Fbxo32, N4bp3,
Phf19, Siah1b, Them6, Dapk2, Slc16a1, Pdpr, Ubxn4, Gm44503, Aspscr1, Eif4enif1, Klf2, Mapkap1, Bcl2l11, Ints8, Slc38a7, Mrpl39, Wdr26, Tmbim6, Rbm4, Odf2l, Mink1, Glb1l, Psap, Eif3c, Sh3glb1,
Nmt2, Rnf169, Slc25a44, Prc1, Etaa1, Zcchc7, Atoh7, Thada, Matr3, Eda2r, Yipf3, Napa, Mlkl, Gskip, Sema3e, Clcn3, Arhgef12, Pold2, Dcun1d1, Cimip5, Phf20l1, Rock2, Morn4, Snrk, Mlycd

Transcription factor: Epop (elongin BC and polycomb repressive complex 2 associated protein)
